ADP-sugar pyrophosphatase activity
Rattus norvegicus, Gene Ontology annotations

Catalysis of the reaction: ADP-sugar + H2O = AMP + alpha-D-aldose 1-phosphate.

Identifier: GO:0019144
Synonyms: ADP-sugar diphosphatase activity
Parent terms: is a pyrophosphatase activity
Child terms with annotated genes: ADP-glucose pyrophosphatase activity (1)
Aspect: molecular function
Evidence codes: ISO sequence orthology; ISS sequence or structural similarity

Genes annotated directly (1):
- Nudt5 (nudix hydrolase 5): enables, ISS; ISO

Further genes annotated to more specific terms (1):
- Nudt14 (nudix hydrolase 14)
